GO term: ethanolamine transport
Species: Macaca mulatta
Database: Gene Ontology annotations
Description: The directed movement of ethanolamine into, out of or within a cell, or between cells, by means of some agent such as a transporter or pore. Ethanolamine (2-aminoethanol, monoethanolamine) is an amino alcohol that occurs widely in living organisms as a constituent of certain types of phospholipids, such as phosphatidylethanolamine.
Identifier: GO:0034229
Synonyms: 2-aminoethanol transport; monoethanolamine transport
Parent terms: is a amine transport; is a organic hydroxy compound transport
Aspect: biological process
Evidence codes: IEA electronic annotation

Genes annotated directly (2):
- SLC44A1 (solute carrier family 44 member 1): involved in, IEA
- SLC44A2 (solute carrier family 44 member 2): involved in, IEA
